stress-activated mapk cascade
Homo sapiens, Harmonizome dataset GO Biological Process Annotations 2015

A series of molecular signals in which a stress-activated MAP kinase cascade relays one or more of the signals; MAP kinase cascades involve at least three protein kinase activities and culminate in the phosphorylation and activation of a MAP kinase. (Gene Ontology, GO_0051403)

Link: http://amigo.geneontology.org/amigo/term/GO:0051403
Set type: biological process

Genes (84):
ADORA2B, AGT, ARHGEF6, ATF1, ATF2, CCM2, CDC42EP5, CDK1, CREB1, CRKL, CRYAB, DUSP10, DUSP19, DUSP28, DUSP3, DUSP4, DUSP6, DUSP7, DUSP9, ELK1, FOS, GPS1, GPS2, IKBKG, IRAK1,
IRAK2, IRAK4, JUN, MAP2K1, MAP2K2, MAP2K3, MAP2K4, MAP2K6, MAP2K7, MAP3K10, MAP3K11, MAP3K12, MAP3K13, MAP3K5, MAP3K7, MAP4K2, MAP4K3, MAPK1, MAPK10, MAPK11, MAPK14, MAPK3, MAPK7, MAPK8, MAPK8IP2,
MAPK9, MAPKAPK2, MAPKAPK3, MEF2A, MEF2C, MINK1, NOD1, NOD2, NPHS1, PPP2R5D, PTGER4, RB1CC1, RBM4, RIPK2, ROR2, RPS27A, RPS6KA1, RPS6KA2, RPS6KA3, RPS6KA5, SH2D3A, SH2D3C, STRADB, TAB1, TAB2,
TAB3, TAOK2, TNF, TNFRSF19, TRAF6, TRIB1, UBA52, UBB, UBC
